Organism: Homo sapiens
Source: Harmonizome dataset DISEASES Text-mining Gene-Disease Association Evidence Scores
Set type: disease
Association: gene-disease associations from automated text-mining of biomedical literature
Measurement: association by text-mining

Genes (22):
- SLAMF6 (SLAM family member 6)
- NECTIN2 (nectin cell adhesion molecule 2)
- CD226 (CD226 molecule)
- FANCD2 (FA complementation group D2)
- ENO2 (enolase 2)
- MLANA (melan-A)
- CD276 (CD276 molecule)
- NKX2-1 (NK2 homeobox 1)
- TG (thyroglobulin)
- KRT20 (keratin 20)
- B3GAT1 (beta-1,3-glucuronyltransferase 1)
- GFAP (glial fibrillary acidic protein)
- KRT7 (keratin 7)
- SYP (synaptophysin)
- GAST (gastrin)
- PRL (prolactin)
- AFP (alpha fetoprotein)
- CD34 (CD34 molecule)
- CALCA (calcitonin related polypeptide alpha)
- ALPG (alkaline phosphatase, germ cell)
- ALPP (alkaline phosphatase, placental)
- ALPL (alkaline phosphatase, biomineralization associated)

Set: mature teratoma of the ovary
